positive regulation of programmed cell death
Homo sapiens, Gene Ontology annotations

Any process that activates or increases the frequency, rate or extent of programmed cell death, cell death resulting from activation of endogenous cellular processes.

Identifier: GO:0043068
Synonyms: up regulation of programmed cell death; up-regulation of programmed cell death; upregulation of programmed cell death
Parent terms: is a regulation of programmed cell death; is a positive regulation of cellular process
Regulates: positively regulates programmed cell death
Child terms with annotated genes: induction of programmed cell death (1); positive regulation of apoptotic process (489); positive regulation of programmed necrotic cell death (11); positive regulation of ferroptosis (11); positive regulation of hydrogen peroxide-mediated programmed cell death (5); positive regulation of autophagic cell death (1)
Aspect: biological process
Further genes annotated only to more specific terms: 496
Evidence codes: IBA biological aspect of ancestor; IDA direct assay; IEA electronic annotation; IMP mutant phenotype; ISS sequence or structural similarity; NAS non-traceable author statement

Genes annotated directly (17):
- AIFM1 (apoptosis inducing factor mitochondria associated 1): involved in, IEA
- BMP4 (bone morphogenetic protein 4): acts upstream of or within, IDA PMID:8674409
- BNIP3 (BCL2 interacting protein 3): involved in, IDA PMID:10891486
- HTATIP2 (HIV-1 Tat interactive protein 2): acts upstream of or within, IDA PMID:10698937 | involved in, IBA
- LGALS13 (galectin 13): involved in, IEA
- LGALS16 (galectin 16): involved in, IEA
- LRRK2 (leucine rich repeat kinase 2): involved in, IDA PMID:17200152
- MAP3K20 (mitogen-activated protein kinase kinase kinase 20): acts upstream of, IDA PMID:32289254; IDA PMID:32610081
- MARK4 (microtubule affinity regulating kinase 4): involved in, NAS PMID:15009667
- NTRK1 (neurotrophic receptor tyrosine kinase 1): involved in, ISS; IEA
- POU4F2 (POU class 4 homeobox 2): involved in, ISS
- RARG (retinoic acid receptor gamma): involved in, ISS
- REST (RE1 silencing transcription factor): involved in, ISS
- RIPK1 (receptor interacting serine/threonine kinase 1): involved in, IMP (happens during reactive oxygen species metabolic process) PMID:16611992
- SARM1 (sterile alpha and TIR motif containing 1): involved in, IDA PMID:41138726
- TNF (tumor necrosis factor): involved in, IDA PMID:16611992
- TSC22D1 (TSC22 domain family member 1): acts upstream of, ISS
